Organism: Homo sapiens
Source: Harmonizome dataset HMDB Metabolites of Enzymes
Set type: metabolite
Association: protein-metabolite associations by manual literature curation
Measurement: association by literature curation

Genes (34):
- APOA1 (apolipoprotein A1)
- APOA4 (apolipoprotein A4)
- APOA5 (apolipoprotein A5)
- APOB (apolipoprotein B)
- APOC3 (apolipoprotein C3)
- APOE (apolipoprotein E)
- CD36 (CD36 molecule (CD36 blood group))
- CEL (carboxyl ester lipase)
- CES1 (carboxylesterase 1)
- CETP (cholesteryl ester transfer protein)
- CPT1A (carnitine palmitoyltransferase 1A)
- CPT1B (carnitine palmitoyltransferase 1B)
- CPT2 (carnitine palmitoyltransferase 2)
- DGAT1 (diacylglycerol O-acyltransferase 1)
- DGAT2 (diacylglycerol O-acyltransferase 2)
- LIPA (lipase A, lysosomal acid type)
- LIPC (lipase C, hepatic type)
- LIPE (lipase E, hormone sensitive type)
- LIPF (lipase F, gastric type)
- LIPG (lipase G, endothelial type)
- LPL (lipoprotein lipase)
- MGLL (monoglyceride lipase)
- MOGAT1 (monoacylglycerol O-acyltransferase 1)
- MOGAT2 (monoacylglycerol O-acyltransferase 2)
- MOGAT3 (monoacylglycerol O-acyltransferase 3)
- MTTP (microsomal triglyceride transfer protein)
- P4HB (prolyl 4-hydroxylase subunit beta)
- PLB1 (phospholipase B1)
- PNLIP (pancreatic lipase)
- PNLIPRP1 (pancreatic lipase related protein 1)
- PNLIPRP2 (pancreatic lipase related protein 2 (gene/pseudogene))
- PNPLA3 (patatin like domain 3, 1-acylglycerol-3-phosphate O-acyltransferase)
- PNPLA4 (patatin like domain 4, phospholipase and triacylglycerol lipase)
- SLC27A1 (solute carrier family 27 member 1)

Gene list: TG(18:3(9Z,12Z,15Z)/22:2(13Z,16Z)/18:3(9Z,12Z,15Z))
Link: http://www.hmdb.ca/metabolites/HMDB55288
